gonadal disease
Homo sapiens, DISEASES (Jensen lab), knowledge channel; confidence from 1 to 5

An endocrine system disease that is located in the gonads.

Identifier: DOID:2277
Synonyms: gonadal disorder; gonadal disorders
Parent terms: is a endocrine system disease
Child terms with annotated genes: ovarian disease (69); disorder of sexual development (67); hypogonadism (63); testicular disease (6); Precocious Puberty (4)

Genes annotated directly: confidence 5, MedlinePlus | confidence 4, UniProtKB-KW (21):
- ANOS1 (anosmin 1)
- AR (androgen receptor)
- CHD7 (chromodomain helicase DNA binding protein 7)
- DUSP6 (dual specificity phosphatase 6)
- FEZF1 (FEZ family zinc finger 1)
- FGF17 (fibroblast growth factor 17)
- FGF8 (fibroblast growth factor 8)
- FGFR1 (fibroblast growth factor receptor 1)
- FLRT3 (fibronectin leucine rich transmembrane protein 3)
- FMR1 (fragile X messenger ribonucleoprotein 1)
- HS6ST1 (heparan sulfate 6-O-sulfotransferase 1)
- HSD17B3 (hydroxysteroid 17-beta dehydrogenase 3)
- IL17RD (interleukin 17 receptor D)
- NR5A1 (nuclear receptor subfamily 5 group A member 1)
- NSMF (NMDA receptor synaptonuclear signaling and neuronal migration factor)
- PROK2 (prokineticin 2)
- PROKR2 (prokineticin receptor 2)
- SEMA3A (semaphorin 3A)
- SOX10 (SRY-box transcription factor 10)
- SPRY4 (sprouty RTK signaling antagonist 4)
- WDR11 (WD repeat domain 11)

Genes annotated directly: confidence 5, MedlinePlus (52):
- AKT1 (AKT serine/threonine kinase 1)
- AOPEP (aminopeptidase O (putative))
- AXL (AXL receptor tyrosine kinase)
- BARD1 (BRCA1 associated RING domain 1)
- BRCA1 (BRCA1 DNA repair associated)
- BRCA2 (BRCA2 DNA repair associated)
- BRIP1 (BRCA1 interacting DNA helicase 1)
- CBX2 (chromobox 2)
- CCDC141 (coiled-coil domain containing 141)
- CDH1 (cadherin 1)
- CHEK2 (checkpoint kinase 2)
- CTNNB1 (catenin beta 1)
- DENND1A (DENN domain containing 1A)
- DHH (desert hedgehog signaling molecule)
- DHX37 (DEAH-box helicase 37)
- DMRT1 (doublesex and mab-3 related transcription factor 1)
- ERBB4 (erb-b2 receptor tyrosine kinase 4)
- FSHB (follicle stimulating hormone subunit beta)
- FSHR (follicle stimulating hormone receptor)
- FTHL17 (ferritin heavy chain like 17)
- FTO (FTO alpha-ketoglutarate dependent dioxygenase)
- GATA4 (GATA binding protein 4)
- HMGA2 (high mobility group AT-hook 2)
- INSR (insulin receptor)
- KRR1 (KRR1 small subunit processome component)
- LHCGR (luteinizing hormone/choriogonadotropin receptor)
- MAP3K1 (mitogen-activated protein kinase kinase kinase 1)
- MRE11 (MRE11 double strand break repair nuclease)
- NBN (nibrin)
- NR0B1 (nuclear receptor subfamily 0 group B member 1)
- OPCML (opioid binding protein/cell adhesion molecule like)
- PALB2 (partner and localizer of BRCA2)
- PIK3CA (phosphatidylinositol-4,5-bisphosphate 3-kinase catalytic subunit alpha)
- PRKN (parkin RBR E3 ubiquitin protein ligase)
- RAB5B (RAB5B, member RAS oncogene family)
- RAD50 (RAD50 double strand break repair protein)
- RAD51C (RAD51 paralog C)
- RAD51D (RAD51 paralog D)
- SEMA7A (semaphorin 7A (JohnMiltonHagen blood group))
- SHOX (SHOX homeobox)
- SOX3 (SRY-box transcription factor 3)
- SOX9 (SRY-box transcription factor 9)
- SRY (sex determining region Y)
- STK11 (serine/threonine kinase 11)
- SUOX (sulfite oxidase)
- THADA (THADA armadillo repeat containing)
- TOX3 (TOX high mobility group box family member 3)
- TP53 (tumor protein p53)
- WNT4 (Wnt family member 4)
- WT1 (WT1 transcription factor)
- YAP1 (Yes1 associated transcriptional regulator)
- ZFPM2 (zinc finger protein, FOG family member 2)

Genes annotated directly: confidence 4, UniProtKB-KW (35):
- AARS2 (alanyl-tRNA synthetase 2, mitochondrial)
- AMH (anti-Mullerian hormone)
- AMHR2 (anti-Mullerian hormone receptor type 2)
- BMP15 (bone morphogenetic protein 15)
- BNC1 (basonuclin zinc finger protein 1)
- C14orf39 (chromosome 14 open reading frame 39)
- CYP19A1 (cytochrome P450 family 19 subfamily A member 1)
- DIAPH2 (diaphanous related formin 2)
- ERCC6 (ERCC excision repair 6, chromatin remodeling factor)
- FANCM (FA complementation group M)
- FIGLA (folliculogenesis specific bHLH transcription factor)
- FOXL2 (forkhead box L2)
- GDF9 (growth differentiation factor 9)
- GNRH1 (gonadotropin releasing hormone 1)
- HFM1 (helicase for meiosis 1)
- HSF2BP (heat shock transcription factor 2 binding protein)
- KASH5 (KASH domain containing 5)
- MCM8 (minichromosome maintenance 8 homologous recombination repair factor)
- MEIOB (meiosis specific with OB-fold)
- MGA (MAX dimerization protein MGA)
- MSH4 (mutS homolog 4)
- MSH5 (mutS homolog 5)
- NDNF (neuron derived neurotrophic factor)
- NOBOX (NOBOX oogenesis homeobox)
- NR3C1 (nuclear receptor subfamily 3 group C member 1)
- POF1B (POF1B actin binding protein)
- SMCHD1 (structural maintenance of chromosomes flexible hinge domain containing 1)
- SPATA22 (spermatogenesis associated 22)
- SRD5A2 (steroid 5 alpha-reductase 2)
- STAG3 (STAG3 cohesin complex component)
- SYCE1 (synaptonemal complex central element protein 1)
- SYCP2L (synaptonemal complex protein 2 like)
- TCF12 (transcription factor 12)
- TP63 (tumor protein p63)
- XRCC2 (X-ray repair cross complementing 2)

Further genes annotated to more specific terms (37):
- LTA (lymphotoxin alpha)
- PAX6 (paired box 6)
- LARS2 (leucyl-tRNA synthetase 2, mitochondrial)
- DMXL2 (Dmx like 2)
- NHLH2 (nescient helix-loop-helix 2)
- KISS1 (KiSS-1 metastasis suppressor)
- TWNK (twinkle mtDNA helicase)
- EIF2B2 (eukaryotic translation initiation factor 2B subunit beta)
- TACR3 (tachykinin receptor 3)
- TBC1D20 (TBC1 domain family member 20)
- RAB3GAP1 (RAB3 GTPase activating protein catalytic subunit 1)
- HSD17B4 (hydroxysteroid 17-beta dehydrogenase 4)
- HARS2 (histidyl-tRNA synthetase 2, mitochondrial)
- EIF2B5 (eukaryotic translation initiation factor 2B subunit epsilon)
- RAB3GAP2 (RAB3 GTPase activating non-catalytic protein subunit 2)
- GNRHR (gonadotropin releasing hormone receptor)
- POLR3B (RNA polymerase III subunit B)
- CLPP (caseinolytic mitochondrial matrix peptidase proteolytic subunit)
- PNPLA6 (patatin like domain 6, lysophospholipase)
- EIF2B3 (eukaryotic translation initiation factor 2B subunit gamma)
- EIF2B1 (eukaryotic translation initiation factor 2B subunit alpha)
- BDNF (brain derived neurotrophic factor)
- RAB18 (RAB18, member RAS oncogene family)
- POLR3A (RNA polymerase III subunit A)
- KISS1R (KISS1 receptor)
- PRDM13 (PR/SET domain 13)
- DCAF17 (DDB1 and CUL4 associated factor 17)
- TAC3 (tachykinin precursor 3)
- RNF216 (ring finger protein 216)
- MKRN3 (makorin ring finger protein 3)
- CPE (carboxypeptidase E)
- LHB (luteinizing hormone subunit beta)
- TLR2 (toll like receptor 2)
- TLR1 (toll like receptor 1)
- PACRG (parkin coregulated)
- CYP27B1 (cytochrome P450 family 27 subfamily B member 1)
- EIF2B4 (eukaryotic translation initiation factor 2B subunit delta)
